Organism: Candida albicans SC5314
Source: Candida Genome Database phenotype annotations

Genes whose perturbation gives this phenotype (4):
- VPS51 (Vps51p): null, homozygous diploid, classical genetics PMID:19700637
- SSD1 (mRNA-binding translational repressor): null, homozygous diploid, classical genetics PMID:18515753
- YCK2 (serine/threonine protein kinase): null, homozygous diploid, classical genetics PMID:29107946; null, homozygous diploid, classical genetics PMID:19700637
- UEC1 (Uec1p): null, homozygous diploid, classical genetics PMID:19700637

Phenotype: resistance to chemicals: decreased (protamine)
Parent terms: is a resistance to chemicals: decreased
